post-embryonic hindgut morphogenesis
Caenorhabditis elegans, Gene Ontology annotations

The process in which the anatomical structures of the hindgut are generated and organized, during the post-embryonic phase.

Identifier: GO:0048620
Parent terms: is a post-embryonic animal morphogenesis; part of hindgut morphogenesis
Aspect: biological process
Evidence codes: IMP mutant phenotype

Genes annotated directly (1):
- mab-9 (T-box protein 12): involved in, IMP PMID:14512020
